PMC2742312-1479-7364-3-3-221-S3.PDF-6-EPHA8 EPHA8
Homo sapiens, Enrichr library Rummagene kinases

Study: PMC2742312
Set type: gene sets mined from supplementary tables of open-access papers
Resource: https://rummagene.com/

Genes (26):
HTR1D ELOA CLIC4 HMGCL KDM1A GRHL3 E2F2 NIPAL3 IFNLR1 C1QC ASAP3 RCAN3 TCEA3 C1QA ID3 HNRNPR SRSF10 SRRM1 RPL11 EPHA8 FUCA1 LUZP1 PNRC2 PITHD1 ZNF436
GALE
